cell adhesion
Dictyostelium discoideum, Gene Ontology annotations

The attachment of a cell, either to another cell or to an underlying substrate such as the extracellular matrix, via cell adhesion molecules.

Identifier: GO:0007155
Parent terms: is a cellular process
Child terms with annotated genes: cell-substrate adhesion (42); cell-cell adhesion (83)
Aspect: biological process
Evidence codes: IBA biological aspect of ancestor; IDA direct assay; IEA electronic annotation; IEP expression pattern; IMP mutant phenotype

Genes annotated directly (17):
- ampA (adhesion modulation protein A): acts upstream of or within, IMP PMID:11884033
- cln5 (hypothetical protein): acts upstream of or within, IMP PMID:30048658
- DDB_G0273139 (hypothetical protein): acts upstream of or within, IEP PMID:30975700
- DDB_G0273611 (hypothetical protein): acts upstream of or within, IEP PMID:30975700
- DDB_G0281499 (vinculin-related protein): involved in, IEA; IBA
- dscA-1 (discoidin I, A chain): involved in, IDA PMID:4517669; IEA
- dscA-2 (discoidin I, A chain): involved in, IDA PMID:4517669; IEA
- dscC-1 (discoidin I, C chain and B chain): involved in, IDA PMID:4517669; IEA
- dscC-2 (discoidin I, C chain and B chain): involved in, IDA PMID:4517669; IEA
- dscD-1 (discoidin I, D chain): involved in, IDA PMID:4517669; IEA
- dscD-2 (discoidin I, D chain): involved in, IDA PMID:4517669; IEA
- dscE (discoidin II): involved in, IDA PMID:1236849; IEA
- fip-1 (filament-interacting protein): involved in, IBA
- fip-2 (filament-interacting protein): involved in, IBA
- limB (LIM-type zinc finger-containing protein): acts upstream of or within, IMP PMID:10749929
- lvsA (BEACH domain-containing protein): acts upstream of or within, IMP PMID:11865029
- vinA (vinculin A): involved in, IEA; IBA

Genes annotated directly: involved in, IEA (25):
- DDB_G0271326 (hypothetical protein)
- DDB_G0272596 (hypothetical protein)
- DDB_G0270212 (galactose-binding domain-containing protein)
- talB (hypothetical protein)
- DDB_G0291672 (hypothetical protein)
- csbC (contact site B protein)
- DDB_G0285181 (hypothetical protein)
- csbA (contact site B protein)
- DDB_G0291530 (hypothetical protein)
- DD7-1 (galactose-binding domain-containing protein)
- DDB_G0280125 (hypothetical protein)
- sigB (peptidase M8, leishmanolysin family protein)
- pldG (glycosylphosphatidylinositol phospholipase D)
- DDB_G0268270 (hypothetical protein)
- DDB_G0271196 (hypothetical protein)
- DDB_G0280223 (hypothetical protein)
- DDB_G0276051 (hypothetical protein)
- csbB (contact site B protein)
- DDB_G0280137 (hypothetical protein)
- DDB_G0286533 (hypothetical protein)
- DDB_G0282305 (hypothetical protein)
- DDB_G0273963 (hypothetical protein)
- DDB_G0274309 (discoidin-like protein)
- DDB_G0271320 (hypothetical protein)
- DDB_G0271178 (hypothetical protein)

Further genes annotated to more specific terms (95):
abpD, nhe1, gbpC, tgrP1, paxB, psaA, tgrD1, csaA, rasG, tgrG1, DDB_G0284065, tgrC5, cad2, frmA, tgrI3, scrA, vasP, cadA, tgrO1, gnt15, DDB_G0284167, ctnB, napA, limA, triA,
ifkA, pspA, tgrO2, gnt2, sadA, DDB_G0271806, tgrB1, frmC, tgrA1, racF2, ate1, cad3, tgrO3, cap, lrrA, DDB_G0289747, rab8A, cf50-2, tgrA3, phg1b, dtfA, corB, tgrA2, rapgapB, tgrO4,
tgrC2, DDB_G0274779, gbpD, tgrC4, cln3, DDB_G0289105, tgrL1, talA, enlA, tgrK2, tgrA4, cf45-1, tgrK1, dymB, cf50-1, DDB_G0289561, cpnD, tgrC3, gmfA, tgrA5, forH, cpnC, tgrI2, DDB_G0281803, DDB_G0276439,
tgrH1, tgrI1, DDB_G0284807, sibA, rab8B, myoI, tgrR1, DDB_G0286953, secG, ifkB, tgrC1, phg2, tgrS1, rapgap1, tgrQ1, tgrR2, DDB_G0278393, hd, phg1a, ino1
